decreased oligodendrocyte number
Rattus norvegicus, Rat Genome Database, Mammalian Phenotype annotations

reduced number of cells of the central nervous system that form the insulating myelin sheath of axons in the CNS

Identifier: MP:0009808
Synonyms: decreased oligodendroglia number; decreased oligodendroglial cell number; decreased oligoglia number; decreased oligoglial cell number; reduced oligodendrocyte number; reduced oligodendroglia number
Parent terms: is a abnormal oligodendrocyte morphology

Genes whose perturbation gives this phenotype (1):
- Cyfip1 (cytoplasmic FMR1 interacting protein 1): PMID:31371763
